platelet storage pool deficiency
Danio rerio, Alliance of Genome Resources disease annotations

Disorder characterized by a decrease or lack of platelet dense bodies in which the releasable pool of adenine nucleotides and 5HT are normally stored.

Identifier: DOID:2223
Synonyms: Acquired Storage Pool Disease; dense body defect; Familial Platelet Storage Pool Disease; platelet dense granule deficiency; Platelet granule deficiency disorder; platelet storage pool defect
Parent terms: is a blood platelet disease
Child terms with annotated genes: Hermansky-Pudlak syndrome (29)
Evidence codes: IEA electronic annotation

Associated genes (18):
- hps5 (HPS5 biogenesis of lysosomal organelles complex 2 subunit 2): implicated via orthology, IEA based on Hps5 (Mmu)
- hps3 (HPS3 biogenesis of lysosomal organelles complex 2 subunit 1): implicated via orthology, IEA based on Hps3 (Mmu)
- bloc1s6 (biogenesis of lysosomal organelles complex 1 subunit 6): implicated via orthology, IEA based on Bloc1s6 (Mmu)
- ap3d1 (adaptor related protein complex 3 subunit delta 1): implicated via orthology, IEA based on Ap3d1 (Mmu)
- rab38a (RAB38a, member RAS oncogene family): implicated via orthology, IEA based on Rab38 (Rno)
- dtnbp1a (dystrobrevin binding protein 1a): implicated via orthology, IEA based on Dtnbp1 (Mmu)
- hps4 (HPS4 biogenesis of lysosomal organelles complex 3 subunit 2): implicated via orthology, IEA based on Hps4 (Mmu)
- dock7 (dedicator of cytokinesis 7): implicated via orthology, IEA based on Dock7 (Mmu)
- lyst (lysosomal trafficking regulator): implicated via orthology, IEA based on Lyst (Mmu)
- slc7a11 (solute carrier family 7 member 11): implicated via orthology, IEA based on Slc7a11 (Mmu)
- rab38b (RAB38b, member of RAS oncogene family): implicated via orthology, IEA based on Rab38 (Rno)
- rab27a (RAB27A, member RAS oncogene family): implicated via orthology, IEA based on Rab27a (Mmu)
- ap3b1b (adaptor related protein complex 3 subunit beta 1b): implicated via orthology, IEA based on Ap3b1 (Mmu)
- dtnbp1b (dystrobrevin binding protein 1b): implicated via orthology, IEA based on Dtnbp1 (Mmu)
- ap3b1a (adaptor related protein complex 3 subunit beta 1a): implicated via orthology, IEA based on Ap3b1 (Mmu)
- bloc1s5 (biogenesis of lysosomal organelles complex 1 subunit 5): implicated via orthology, IEA based on Bloc1s5 (Mmu)
- rab27b (RAB27B, member RAS oncogene family): implicated via orthology, IEA based on Rab27b (Mmu)
- hps1 (HPS1 biogenesis of lysosomal organelles complex 3 subunit 1): implicated via orthology, IEA based on Hps1 (Mmu)

Further genes annotated to more specific terms (14):
snapin, cxcr4a, ccz1, fad, ccl35.2, vps33a, cxcr4b, bloc1s2, ccl35.1, bloc1s1, kxd1, rabggta, bloc1s3, bloc1s4
